Transcription factor: Rad21 (RAD21 cohesin complex component) (part 5 of 5)
Species: Mus musculus
Database: TFLink, small- and large-scale evidence

Targets, continued:
Smim12, Smim13, Smim14, Smim15, Smim17, Smim19, Smim20, Smim24, Smim26, Smim29, Smim3, Smim30, Smim33, Smim35, Smim40, Smim41, Smim43, Smim45, Smim5, Smim7, Smim8, Smlr1, Smn1, Smndc1, Smo,
Smoc1, Smoc2, Smok2a, Smok2b, Smox, Smpd1, Smpd2, Smpd3, Smpd4, Smpd5, Smpdl3b, Smpx, Sms, Smtn, Smtnl2, Smu1, Smurf1, Smurf2, Smyd1, Smyd2, Smyd3, Smyd4, Smyd5, Snai1, Snai2,
Snai3, Snap23, Snap25, Snap29, Snap47, Snap91, Snapc1, Snapc2, Snapc3, Snapc4, Snapc5, Snapin, Snca, Sncaip, Sncb, Sncg, Snd1, Sned1, Snf8, Snhg11, Snhg16, Snip1, Snn, Snorc, Snrk,
Snrnp200, Snrnp25, Snrnp27, Snrnp35, Snrnp40, Snrnp48, Snrnp70, Snrpa, Snrpa1, Snrpb, Snrpb2, Snrpc, Snrpd1, Snrpd2, Snrpd3, Snrpe, Snrpf, Snrpg, Snrpn, Snta1, Sntb1, Sntb2, Sntg1, Sntg2, Snu13,
Snupn, Snurf, Snw1, Snx1, Snx10, Snx11, Snx12, Snx13, Snx14, Snx15, Snx16, Snx17, Snx18, Snx19, Snx2, Snx20, Snx21, Snx22, Snx24, Snx25, Snx27, Snx29, Snx3, Snx30, Snx31,
Snx32, Snx33, Snx4, Snx5, Snx6, Snx7, Snx8, Snx9, Soat1, Soat2, Sobp, Socs1, Socs2, Socs3, Socs4, Socs5, Socs6, Socs7, Sod1, Sod2, Sod3, Sohlh1, Sohlh2, Son, Sorbs1,
Sorbs2, Sorbs3, Sorcs1, Sorcs2, Sord, Sorl1, Sort1, Sos1, Sos2, Sostdc1, Sowaha, Sowahb, Sowahc, Sox1, Sox11, Sox12, Sox13, Sox14, Sox15, Sox17, Sox18, Sox21, Sox30, Sox4, Sox5,
Sox6, Sox7, Sox8, Sox9, Sp1, Sp100, Sp110, Sp140, Sp140l2, Sp2, Sp3, Sp4, Sp5, Sp6, Sp7, Sp8, Sp9, Spa17, Spaca1, Spaca6, Spaca7b, Spaca9, Spag1, Spag16, Spag4,
Spag5, Spag6, Spag7, Spag8, Spag9, Sparc, Spart, Spast, Spata1, Spata13, Spata17, Spata18, Spata2, Spata20, Spata21, Spata22, Spata24, Spata2l, Spata3, Spata31, Spata31d1c, Spata31e2, Spata32, Spata33, Spata4,
Spata45, Spata6, Spata6l, Spata7, Spats1, Spats2, Spats2l, Spc24, Spc25, Spcs1, Spcs2, Spcs3, Spdef, Spdl1, Spdya, Spdye4a, Spdye4b, Spdye4c, Specc1, Specc1l, Speer1d, Speer3, Spef1, Spef1l, Spef2,
Speg, Spem1, Spesp1, Spg11, Spg21, Spg7, Sphk1, Sphk2, Sphkap, Spi1, Spib, Spic, Spice1, Spidr, Spin1, Spin2c, Spin4, Spindoc, Spink10, Spink13, Spink14, Spink2, Spink4, Spint1, Spint2,
Spire1, Spire2, Spmap2, Spmap2l, Spmip10, Spmip11, Spmip2, Spmip6, Spmip7, Spmip8, Spn, Spns1, Spns2, Spns3, Spo11, Spocd1, Spock1, Spock2, Spock3, Spon1, Spon2, Spop, Spopfm1, Spopl, Spout1,
Spp1, Spp2, Sppl2a, Sppl2b, Sppl3, Spr, Spred1, Spred2, Spred3, Spring1, Sprn, Sprr1a, Sprr2g, Sprtn, Spry1, Spry2, Spry4, Spryd3, Spryd4, Spryd7, Spsb1, Spsb2, Spsb3, Spsb4, Spta1,
Sptan1, Sptb, Sptbn1, Sptbn4, Sptlc1, Sptlc2, Sptssa, Sptssb, Spty2d1, Spx, Spz1, Sqle, Sqor, Sqstm1, Sra1, Srbd1, Src, Srcap, Srcin1, Srd5a1, Srd5a3, Srebf1, Srebf2, Srek1, Srek1ip1,
Srf, Srfbp1, Srgap1, Srgap2, Srgap3, Srgn, Sri, Srl, Srm, Srms, Srp14, Srp19, Srp68, Srp72, Srp9, Srpk1, Srpk2, Srpk3, Srpra, Srprb, Srpx, Srpx2, Srr, Srrd, Srrm1,
Srrm2, Srrm3, Srrm4, Srrt, Srsf1, Srsf10, Srsf11, Srsf12, Srsf2, Srsf3, Srsf4, Srsf5, Srsf6, Srsf7, Srsf9, Srxn1, Ss18, Ss18l1, Ss18l2, Ssb, Ssbp1, Ssbp2, Ssbp3, Ssbp4, Ssc4d,
Ssc5d, Ssh1, Ssh2, Ssh3, Ssmem1, Ssna1, Sspn, Sspo, Ssr1, Ssr2, Ssr3, Ssr4, Ssrp1, Sstr1, Sstr2, Sstr4, Sstr5, Ssu2, Ssu72, Ssx2ip, St13, St14, St18, St3gal2, St3gal3,
St3gal4, St3gal5, St3gal6, St6gal1, St6gal2, St6galnac2, St6galnac3, St6galnac4, St6galnac5, St6galnac6, St7, St7l, St8sia1, St8sia2, St8sia3, St8sia4, St8sia5, St8sia6, Stab1, Stab2, Stac, Stac2, Stac3, Stag1, Stag2,
Stag3, Stam, Stam2, Stambp, Stambpl1, Stap1, Stap2, Star, Stard10, Stard13, Stard3, Stard3nl, Stard4, Stard5, Stard6, Stard7, Stard8, Stard9, Stat3, Stat5a, Stat5b, Stat6, Stau1, Stau2, Stbd1,
Stc1, Stc2, Steap1, Steap2, Steap3, Steap4, Stfa3, Stil, Stim1, Stim2, Stimate, Sting1, Stip1, Stk10, Stk11, Stk11ip, Stk16, Stk17b, Stk24, Stk25, Stk26, Stk3, Stk31, Stk32a, Stk32b,
Stk32c, Stk33, Stk35, Stk36, Stk38, Stk38l, Stk39, Stk4, Stk40, Stkld1, Stmn1, Stmn2, Stmn4, Stmnd1, Stn1, Stom, Stoml1, Stoml2, Stoml3, Ston1, Ston2, Stox1, Stox2, Stpg1, Stpg2,
Stpg3, Stpg4, Stra6, Stra6l, Stra8, Strada, Stradb, Strap, Strbp, Strc, Strip1, Strip2, Strn, Strn3, Strn4, Stt3a, Stt3b, Stub1, Stum, Stx11, Stx12, Stx16, Stx17, Stx18, Stx1a,
Stx1b, Stx2, Stx3, Stx4a, Stx5a, Stx6, Stx7, Stx8, Stxbp1, Stxbp2, Stxbp3, Stxbp4, Stxbp5, Stxbp5l, Stxbp6, Styk1, Styx, Styxl1, Styxl2, Sub1, Sucla2, Suclg1, Suclg2, Sucnr1, Suco,
Suds3, Sufu, Sugct, Sugp1, Sugp2, Sugt1, Sulf1, Sulf2, Sult1a1, Sult1b1, Sult1c2, Sult1d1, Sult2a3, Sult2a7, Sult2a8, Sult2b1, Sult4a1, Sult5a1, Sult6b1, Sult6b2, Sumf1, Sumf2, Sumo1, Sumo2, Sumo3,
Sun1, Sun2, Sun3, Suox, Supt16, Supt20, Supt3, Supt4a, Supt5, Supt6, Supt7l, Supv3l1, Surf1, Surf2, Surf4, Surf6, Susd1, Susd2, Susd3, Susd4, Susd5, Susd6, Suv39h1, Suv39h2, Suz12,
Sv2a, Sv2b, Sv2c, Svbp, Svep1, Svil, Svip, Svop, Svopl, Svs5, Swap70, Swi5, Swsap1, Swt1, Syap1, Sybu, Syce1, Syce2, Sycn, Sycp1, Sycp2, Sycp2l, Sycp3, Syde1, Syde2,
Syf2, Syk, Sympk, Syn1, Syn2, Syn3, Syna, Sync, Syncrip, Syndig1, Syndig1l, Syne1, Syne2, Syne3, Syne4, Syngap1, Syngr1, Syngr2, Syngr3, Syngr4, Synj1, Synj2, Synj2bp, Synm, Synpo,
Synpo2, Synpr, Synrg, Syp, Sypl1, Sypl2, Sys1, Syt1, Syt10, Syt11, Syt12, Syt13, Syt14, Syt15, Syt16, Syt17, Syt2, Syt3, Syt4, Syt5, Syt6, Syt7, Syt8, Syt9, Sytl1,
Sytl3, Syvn1, Szrd1, Szt2, T, Taar6, Taar7f, Tab1, Tab2, Tab3, Tac1, Tac4, Tacc1, Tacc2, Tacc3, Taco1, Tacr1, Tacr3, Tacstd2, Tada1, Tada2a, Tada2b, Tada3, Taf1, Taf10,
Taf11, Taf12, Taf13, Taf15, Taf1a, Taf1b, Taf1c, Taf1d, Taf3, Taf4, Taf4b, Taf5, Taf5l, Taf6, Taf6l, Taf7, Taf7l, Taf7l2, Taf8, Taf9, Taf9b, Tafa2, Tafa3, Tafa4, Tafa5,
Tagap, Tagap1, Tagln, Tagln2, Tagln3, Tal1, Tal2, Taldo1, Tamalin, Tamm41, Tanc1, Tanc2, Tango2, Tango6, Tank, Taok1, Taok2, Taok3, Tap1, Tap2, Tapbp, Tapbpl, Tapt1, Tarbp1, Tarbp2,
Tardbp, Tarm1, Tars1, Tars2, Tars3, Tas1r1, Tas1r2, Tas2r119, Tas2r124, Tas2r131, Tas2r16, Tas2r41, Tasl2, Tasor, Tasor2, Tasp1, Tat, Tatdn1, Tatdn2, Tatdn3, Tax1bp1, Tax1bp3, Taz, Tbata, Tbc1d1,
Tbc1d10a, Tbc1d10b, Tbc1d10c, Tbc1d12, Tbc1d13, Tbc1d14, Tbc1d15, Tbc1d16, Tbc1d17, Tbc1d19, Tbc1d2, Tbc1d20, Tbc1d21, Tbc1d22a, Tbc1d22b, Tbc1d23, Tbc1d24, Tbc1d25, Tbc1d2b, Tbc1d30, Tbc1d31, Tbc1d32, Tbc1d4, Tbc1d5, Tbc1d7,
Tbc1d8, Tbc1d8b, Tbc1d9, Tbc1d9b, Tbca, Tbcb, Tbcc, Tbccd1, Tbcd, Tbce, Tbcel, Tbck, Tbk1, Tbkbp1, Tbl1x, Tbl1xr1, Tbl2, Tbl3, Tbp, Tbpl1, Tbr1, Tbrg1, Tbrg4, Tbx15, Tbx18,
Tbx19, Tbx2, Tbx20, Tbx21, Tbx3, Tbx4, Tbx5, Tbx6, Tbxa2r, Tbxas1, Tc2n, Tcaf1, Tcaf2, Tcaim, Tcam1, Tcea1, Tcea2, Tcea3, Tceal5, Tceal7, Tceal8, Tceal9, Tceanc, Tceanc2, Tcerg1,
Tcerg1l, Tcf12, Tcf15, Tcf19, Tcf20, Tcf21, Tcf24, Tcf25, Tcf3, Tcf4, Tcf7, Tcf7l2, Tcfl5, Tchp, Tcim, Tcirg1, Tcl1, Tcl1b2, Tcn2, Tcof1, Tcp1, Tcp11, Tcp11l1, Tcp11l2, Tcstv6a,
Tcta, Tcte2, Tctn1, Tctn3, Tdg, Tdh, Tdo2, Tdp1, Tdp2, Tdrd1, Tdrd12, Tdrd3, Tdrd5, Tdrd6, Tdrd7, Tdrkh, Tdrp, Tead2, Tead3, Tec, Tecpr1, Tecpr2, Tecr, Tectb, Tedc1,
Tedc2, Teddm1a, Teddm2, Tef, Tefm, Tek, Tekt1, Tekt2, Tekt5, Telo2, Ten1, Tenm1, Tenm2, Tenm3, Tenm4, Tent2, Tent4a, Tent4b, Tent5a, Tent5b, Tent5c, Tent5d, Tep1, Tepsin, Terb1,
Terb2, Terf1, Terf2, Terf2ip, Tert, Tes, Tesc, Tescl, Tesk1, Tesk2, Tesmin, Tespa1, Tet1, Tet2, Tet3, Tex10, Tex11, Tex12, Tex13c2, Tex14, Tex15, Tex19.1, Tex2, Tex22, Tex26,
Tex261, Tex264, Tex29, Tex30, Tex48, Tex50, Tex52, Tex9, Tfam, Tfap2b, Tfap2c, Tfap2e, Tfap4, Tfb1m, Tfb2m, Tfcp2, Tfcp2l1, Tfdp1, Tfdp2, Tfe3, Tfeb, Tfec, Tff1, Tff2, Tfg,
Tfip11, Tfpi, Tfpi2, Tfpt, Tfr2, Tfrc, Tg, Tgds, Tgfa, Tgfb1, Tgfb1i1, Tgfb2, Tgfb3, Tgfbi, Tgfbr1, Tgfbr2, Tgfbr3, Tgfbr3l, Tgfbrap1, Tgif1, Tgif2, Tgm1, Tgm2, Tgm3, Tgoln1,
Tgs1, Tgtp1, Tgtp2, Tha1, Thada, Thap1, Thap11, Thap12, Thap2, Thap3, Thap4, Thap7, Thbd, Thbs1, Thbs2, Thbs3, Thbs4, Them4, Them5, Them6, Them7, Themis, Themis2, Themis3, Thg1l,
Thnsl1, Thoc1, Thoc2, Thoc2l, Thoc3, Thoc6, Thoc7, Thop1, Thpo, Thra, Thrap3, Thrb, Thrsp, Thsd1, Thsd4, Thsd7a, Thsd7b, Thtpa, Thumpd1, Thumpd2, Thumpd3, Thy1, Thyn1, Tia1, Tial1,
Tiam1, Tiam2, Ticam1, Ticam2, Ticrr, Tie1, Tifa, Tifab, Tigar, Tigd2, Tigd3, Tigd4, Tigd5, Tigit, Timcc, Timd2, Timd4, Timd5, Timeless, Timm10, Timm10b, Timm13, Timm17a, Timm17b, Timm21,
Timm22, Timm23, Timm29, Timm44, Timm50, Timm8a1, Timm8a2, Timm8b, Timm9, Timmdc1, Timp1, Timp2, Timp3, Timp4, Tinag, Tinagl1, Tinf2, Tiparp, Tipin, Tiprl, Tirap, Tjap1, Tjp1, Tjp2, Tjp3,
Tk1, Tkfc, Tkt, Tlcd1, Tlcd2, Tlcd3a, Tlcd3b, Tlcd4, Tlcd5, Tle1, Tle2, Tle3, Tle4, Tle5, Tle6, Tlk1, Tlk2, Tll1, Tll2, Tln1, Tlnrd1, Tlr1, Tlr11, Tlr12, Tlr13,
Tlr2, Tlr3, Tlr4, Tlr5, Tlr6, Tlr7, Tlr8, Tlr9, Tlx2, Tlx3, Tm2d1, Tm2d2, Tm2d3, Tm4sf1, Tm4sf19, Tm4sf4, Tm4sf5, Tm6sf1, Tm6sf2, Tm7sf2, Tm7sf3, Tm9sf1, Tm9sf2, Tm9sf3, Tm9sf4,
Tma16, Tma7, Tmbim1, Tmbim4, Tmbim6, Tmc1, Tmc3, Tmc4, Tmc5, Tmc6, Tmc7, Tmc8, Tmcc1, Tmcc2, Tmcc3, Tmco1, Tmco4, Tmco6, Tmed1, Tmed10, Tmed2, Tmed3, Tmed4, Tmed5, Tmed6,
Tmed7, Tmed8, Tmed9, Tmeff1, Tmeff2, Tmem100, Tmem101, Tmem102, Tmem106a, Tmem106b, Tmem106c, Tmem107, Tmem108, Tmem109, Tmem11, Tmem114, Tmem115, Tmem116, Tmem117, Tmem119, Tmem120a, Tmem120b, Tmem121b, Tmem123, Tmem125,
Tmem126a, Tmem126b, Tmem127, Tmem128, Tmem129, Tmem130, Tmem131, Tmem131l, Tmem132a, Tmem132b, Tmem132c, Tmem132d, Tmem132e, Tmem135, Tmem138, Tmem140, Tmem141, Tmem143, Tmem144, Tmem147, Tmem14a, Tmem14c, Tmem150a, Tmem150b, Tmem150c,
Tmem151a, Tmem151b, Tmem154, Tmem156, Tmem158, Tmem160, Tmem161a, Tmem161b, Tmem163, Tmem164, Tmem165, Tmem167, Tmem167b, Tmem168, Tmem169, Tmem170, Tmem170b, Tmem171, Tmem175, Tmem176a, Tmem176b, Tmem177, Tmem178, Tmem178b, Tmem179,
Tmem179b, Tmem18, Tmem181a, Tmem182, Tmem183a, Tmem184a, Tmem184b, Tmem184c, Tmem185a, Tmem185b, Tmem186, Tmem19, Tmem191, Tmem192, Tmem196, Tmem198, Tmem198b, Tmem200a, Tmem200b, Tmem200c, Tmem201, Tmem203, Tmem204, Tmem205, Tmem208,
Tmem209, Tmem214, Tmem215, Tmem216, Tmem217, Tmem217b, Tmem218, Tmem219, Tmem220, Tmem221, Tmem222, Tmem223, Tmem225, Tmem229a, Tmem229b, Tmem230, Tmem231, Tmem232, Tmem234, Tmem235, Tmem237, Tmem238, Tmem238l, Tmem240, Tmem242,
Tmem243, Tmem245, Tmem247, Tmem248, Tmem25, Tmem252, Tmem253, Tmem255a, Tmem256, Tmem258, Tmem259, Tmem26, Tmem260, Tmem263, Tmem266, Tmem267, Tmem268, Tmem270, Tmem271rt, Tmem273, Tmem275, Tmem278, Tmem33, Tmem35b, Tmem37,
Tmem38a, Tmem38b, Tmem39a, Tmem39b, Tmem40, Tmem41a, Tmem41b, Tmem42, Tmem43, Tmem44, Tmem45a, Tmem45b, Tmem47, Tmem50a, Tmem50b, Tmem51, Tmem52, Tmem52b, Tmem53, Tmem54, Tmem59, Tmem60, Tmem62, Tmem63a, Tmem63b,
Tmem63c, Tmem64, Tmem65, Tmem67, Tmem68, Tmem69, Tmem70, Tmem71, Tmem74, Tmem74b, Tmem79, Tmem80, Tmem81, Tmem82, Tmem86a, Tmem86b, Tmem87a, Tmem87b, Tmem88, Tmem8b, Tmem9, Tmem91, Tmem92, Tmem94, Tmem95,
Tmem97, Tmem98, Tmem9b, Tmf1, Tmie, Tmigd1, Tmigd3, Tmod1, Tmod2, Tmod3, Tmod4, Tmpo, Tmppe, Tmprss11a, Tmprss12, Tmprss15, Tmprss2, Tmprss5, Tmprss6, Tmprss7, Tmprss9, Tmsb10, Tmsb15b1, Tmsb15b2, Tmsb15l,
Tmsb4x, Tmt1a, Tmt1b, Tmtc1, Tmtc2, Tmtc3, Tmtc4, Tmub1, Tmub2, Tmx1, Tmx2, Tmx3, Tmx4, Tnc, Tnf, Tnfaip1, Tnfaip2, Tnfaip3, Tnfaip6, Tnfaip8, Tnfaip8l1, Tnfaip8l2, Tnfaip8l3, Tnfrsf10b, Tnfrsf11a,
Tnfrsf11b, Tnfrsf12a, Tnfrsf13b, Tnfrsf13c, Tnfrsf14, Tnfrsf17, Tnfrsf18, Tnfrsf19, Tnfrsf1a, Tnfrsf1b, Tnfrsf21, Tnfrsf22, Tnfrsf23, Tnfrsf25, Tnfrsf26, Tnfrsf4, Tnfrsf8, Tnfrsf9, Tnfsf10, Tnfsf12, Tnfsf13, Tnfsf13b, Tnfsf14, Tnfsf18, Tnfsf4,
Tnfsf8, Tnfsf9, Tnfsfm13, Tnik, Tnip1, Tnip2, Tnip3, Tnk1, Tnk2, Tnks, Tnks2, Tnni1, Tnni2, Tnni3, Tnni3k, Tnnt1, Tnnt2, Tnnt3, Tnp1, Tnp2, Tnpo1, Tnpo2, Tnpo3, Tnr, Tnrc18,
Tnrc6a, Tnrc6b, Tnrc6c, Tns1, Tns3, Tns4, Tob1, Tob2, Toe1, Togaram1, Togaram2, Tollip, Tom1, Tom1l1, Tom1l2, Tomm20, Tomm22, Tomm34, Tomm40, Tomm40l, Tomm5, Tomm6, Tomm7, Tomm70a, Tomt,
Top1, Top1mt, Top2a, Top2b, Top3a, Top3b, Top6bl, Topaz1, Topbp1, Topors, Tor1a, Tor1aip1, Tor1aip2, Tor1b, Tor2a, Tor3a, Tor4a, Tox, Tox2, Tox3, Tox4, Tpbg, Tpbgl, Tpcn1, Tpcn2,
Tpd52, Tpd52l1, Tpd52l2, Tpgs1, Tpgs2, Tph1, Tph2, Tpi1, Tpk1, Tpm1, Tpm2, Tpm3, Tpm3-rs7, Tpm4, Tpmt, Tpp1, Tpp2, Tppp, Tppp3, Tpr, Tpra1, Tprg1l, Tprkb, Tprn, Tpsg1,
Tpst1, Tpst2, Tpt1, Tpx2, Tra2a, Tra2b, Trabd, Trabd2b, Trac, Tradd, Traf1, Traf2, Traf3, Traf3ip2, Traf3ip3, Traf4, Traf5, Traf6, Traf7, Trafd1, Traip, Traj15, Traj16, Traj31, Traj32,
Traj33, Traj34, Traj38, Traj39, Traj41, Traj42, Traj48, Traj49, Traj52, Traj56, Traj57, Traj58, Traj7, Trak1, Trak2, Tram1, Tram1l1, Tram2, Trank1, Trap1, Trap1a, Trappc1, Trappc10, Trappc11, Trappc12,
Trappc13, Trappc14, Trappc2, Trappc2b, Trappc2l, Trappc3, Trappc3l, Trappc4, Trappc5, Trappc6a, Trappc6b, Trappc8, Trappc9, Trav1, Trav10d, Trav10n, Trav12-1, Trav12-2, Trav12-3, Trav13-5, Trav14-1, Trav15-1-dv6-1, Trav17, Trav18, Trav19,
Trav2, Trav21-dv12, Trav23, Trav3-1, Trav3-3, Trav3-4, Trav4-4-dv10, Trav4n-4, Trav5-1, Trav5-4, Trav5d-4, Trav6-1, Trav6-2, Trav6-3, Trav6-4, Trav6-7-dv9, Trav6d-3, Trav6d-4, Trav6n-6, Trav7-1, Trav7-5, Trav7-6, Trav7d-4, Trav7d-5, Trav7n-4,
Trav8d-2, Trav8n-2, Trav9-1, Trav9-2, Trav9d-1, Trbc2, Trbj2-1, Trbj2-2, Trbv1, Trbv12-1, Trbv12-2, Trbv13-2, Trbv13-3, Trbv14, Trbv15, Trbv2, Trbv20, Trbv21, Trbv23, Trbv3, Trbv31, Trdj1, Trdj2, Trdmt1, Trdv1,
Trdv2-2, Trdv4, Treh, Trem1, Trem2, Trem3, Treml1, Treml2, Treml4, Treml6, Trex1, Trf, Trgj2, Trgv3, Trgv5, Trgv6, Trgv7, Trh, Trhde, Trhr2, Triap1, Trib1, Trib2, Trib3, Tril,
Trim11, Trim12a, Trim12c, Trim13, Trim14, Trim16, Trim17, Trim2, Trim21, Trim23, Trim24, Trim25, Trim26, Trim27, Trim28, Trim3, Trim30a, Trim30b, Trim30d, Trim32, Trim34a, Trim34b, Trim35, Trim36, Trim37,
Trim39, Trim41, Trim44, Trim45, Trim46, Trim47, Trim52, Trim54, Trim56, Trim59, Trim6, Trim60, Trim62, Trim63, Trim65, Trim66, Trim67, Trim68, Trim69, Trim7, Trim71, Trim72, Trim8, Trim80, Trim9,
Triml1, Trio, Triobp, Trip10, Trip11, Trip12, Trip13, Trip4, Trip6, Triqk, Trir, Trit1, Trmo, Trmt1, Trmt10a, Trmt10b, Trmt10c, Trmt11, Trmt112, Trmt13, Trmt1l, Trmt2a, Trmt2b, Trmt44, Trmt5,
Trmt6, Trmt61a, Trmt9b, Trmu, Trnau1ap, Trnp1, Trnt1, Tro, Troap, Trp53, Trp53bp1, Trp53bp2, Trp53i11, Trp53i13, Trp53inp1, Trp53inp2, Trp53rka, Trp53rkb, Trp53tg5, Trp73, Trpa1, Trpc1, Trpc3, Trpc4, Trpc4ap,
Trpc5, Trpc6, Trpc7, Trpm1, Trpm2, Trpm3, Trpm4, Trpm5, Trpm6, Trpm7, Trpm8, Trps1, Trpt1, Trpv1, Trpv2, Trpv4, Trpv6, Trrap, Trub1, Trub2, Try5, Tsacc, Tsc1, Tsc2, Tsc22d1,
Tsc22d2, Tsc22d3, Tsc22d4, Tsen15, Tsen2, Tsen34, Tsen54, Tsfm, Tsg101, Tsga10, Tsga10ip, Tsga13, Tshb, Tshr, Tshz1, Tshz2, Tshz3, Tsks, Tsku, Tslp, Tsn, Tsnax, Tsnaxip1, Tspan1, Tspan11,
Tspan12, Tspan13, Tspan14, Tspan15, Tspan17, Tspan18, Tspan2, Tspan3, Tspan31, Tspan32, Tspan33, Tspan4, Tspan5, Tspan6, Tspan7, Tspan8, Tspan9, Tspear, Tspo, Tspo2, Tspoap1, Tspyl1, Tspyl2, Tspyl3, Tspyl4,
Tspyl5, Tsr1, Tsr2, Tsr3, Tssc4, Tssk3, Tssk6, Tst, Tstd1, Tstd2, Tstd3, Ttbk2, Ttc1, Ttc12, Ttc13, Ttc14, Ttc16, Ttc17, Ttc19, Ttc21a, Ttc21b, Ttc22, Ttc23, Ttc23l, Ttc24,
Ttc27, Ttc28, Ttc29, Ttc3, Ttc32, Ttc33, Ttc34, Ttc36, Ttc38, Ttc39a, Ttc39b, Ttc39c, Ttc39d, Ttc4, Ttc41, Ttc5, Ttc7, Ttc7b, Ttc8, Ttc9, Ttc9b, Ttc9c, Ttf1, Ttf2, Tti1,
Tti2, Ttk, Ttl, Ttll1, Ttll10, Ttll11, Ttll12, Ttll13, Ttll2, Ttll3, Ttll4, Ttll5, Ttll6, Ttll7, Ttll8, Ttll9, Ttn, Ttpa, Ttpal, Ttr, Ttyh1, Ttyh2, Ttyh3, Tub, Tuba1a,
Tuba1b, Tuba1c, Tuba3a, Tuba4a, Tuba8, Tubb1, Tubb2a, Tubb2b, Tubb3, Tubb4b, Tubb5, Tubb6, Tubd1, Tube1, Tubg1, Tubg2, Tubgcp2, Tubgcp3, Tubgcp4, Tubgcp5, Tubgcp6, Tufm, Tuft1, Tulp1, Tulp2,
Tulp3, Tulp4, Tunar, Tusc1, Tusc2, Tusc3, Tut1, Tut4, Tut7, Tvp23a, Tvp23b, Twf1, Twf2, Twist1, Twnk, Twsg1, Txk, Txlna, Txlnb, Txlng, Txn1, Txn2, Txndc11, Txndc12, Txndc15,
Txndc16, Txndc17, Txndc5, Txndc9, Txnip, Txnl1, Txnl4a, Txnl4b, Txnrd1, Txnrd2, Txnrd3, Tyk2, Tymp, Tyms, Tyro3, Tyrobp, Tysnd1, Tyw1, Tyw2, Tyw3, Tyw5, Tzmp1, U2af1, U2af1l4, U2af2,
U2surp, U90926, Uaca, Uap1, Uap1l1, Uba1, Uba2, Uba3, Uba5, Uba52, Uba6, Uba7, Ubac1, Ubac2, Ubald1, Ubald2, Ubap1, Ubap2, Ubap2l, Ubash3a, Ubash3b, Ubb, Ubc, Ubd, Ube2a,
Ube2b, Ube2c, Ube2d1, Ube2d2a, Ube2d3, Ube2e1, Ube2e2, Ube2e3, Ube2f, Ube2fb, Ube2g1, Ube2g2, Ube2h, Ube2i, Ube2j1, Ube2j2, Ube2k, Ube2l3, Ube2l6, Ube2m, Ube2n, Ube2o, Ube2q1, Ube2q2, Ube2ql1,
Ube2r2, Ube2s, Ube2t, Ube2v1, Ube2v2, Ube2w, Ube2z, Ube3a, Ube3b, Ube3c, Ube3d, Ube4a, Ube4b, Ubfd1, Ubiad1, Ubl3, Ubl4a, Ubl4b, Ubl5, Ubl7, Ublcp1, Ubn1, Ubn2, Ubox5, Ubp1,
Ubqln1, Ubqln2, Ubqln4, Ubr1, Ubr2, Ubr3, Ubr4, Ubr5, Ubr7, Ubtd1, Ubtd2, Ubtfl1, Ubxn1, Ubxn10, Ubxn11, Ubxn2a, Ubxn2b, Ubxn4, Ubxn6, Ubxn7, Ubxn8, Uchl1, Uchl3, Uchl4, Uchl5,
Uck1, Uck2, Uckl1, Ucn, Ucp1, Ucp2, Uevld, Ufc1, Ufd1, Ufl1, Ufm1, Ufsp1, Ufsp2, Ugcg, Ugdh, Uggt1, Uggt2, Ugp2, Ugt1a1, Ugt1a10, Ugt1a2, Ugt1a5, Ugt1a6a, Ugt1a6b, Ugt1a9,
Ugt2a3, Ugt2b1, Ugt2b34, Ugt2b35, Ugt2b36, Ugt2b5, Ugt3a1, Ugt3a2, Ugt8a, Uhmk1, Uhrf1, Uhrf2, Uimc1, Ulbp1, Ulk1, Ulk2, Ulk3, Ulk4, Umad1, Umps, Unc119, Unc119b, Unc13a, Unc13b, Unc13c,
Unc13d, Unc45a, Unc45b, Unc50, Unc5a, Unc5b, Unc5c, Unc5cl, Unc5d, Unc79, Unc80, Unc93b1, Uncx, Ung, Unk, Unkl, Uox, Upb1, Upf1, Upf2, Upf3a, Upf3b, Upk1a, Upk2, Upk3a,
Upk3b, Upk3bl, Upp1, Upp2, Uprt, Uqcc1, Uqcc2, Uqcc3, Uqcc4, Uqcc5, Uqcc6, Uqcr10, Uqcr11, Uqcrb, Uqcrc1, Uqcrc2, Uqcrfs1, Uqcrh, Uqcrq, Urad, Urah, Urb1, Urb2, Urgcp, Uri1,
Urm1, Uroc1, Urod, Uros, Usb1, Use1, Usf1, Usf2, Usf3, Ush1c, Ush1g, Ush2a, Ushbp1, Uso1, Usp1, Usp10, Usp11, Usp12, Usp13, Usp14, Usp15, Usp16, Usp18, Usp19, Usp2,
Usp20, Usp21, Usp22, Usp24, Usp25, Usp27x, Usp28, Usp29, Usp3, Usp30, Usp31, Usp32, Usp33, Usp34, Usp35, Usp36, Usp37, Usp38, Usp39, Usp4, Usp40, Usp42, Usp43, Usp44, Usp45,
Usp46, Usp47, Usp48, Usp49, Usp5, Usp50, Usp53, Usp54, Usp6nl, Usp8, Usp9x, Uspl1, Ust, Utf1, Utp11, Utp14a, Utp14b, Utp15, Utp18, Utp20, Utp23, Utp25, Utp3, Utp4, Utp6,
Uty, Uvrag, Uvssa, Uxs1, Uxt, Vac14, Vamp1, Vamp2, Vamp3, Vamp4, Vamp5, Vamp8, Vangl1, Vangl2, Vapa, Vapb, Vars1, Vars2, Vash1, Vash2, Vasn, Vasp, Vat1, Vat1l, Vav1,
Vav2, Vav3, Vax1, Vax2, Vcam1, Vcan, Vcf1, Vcf2, Vcl, Vcp, Vcpip1, Vcpkmt, Vdac1, Vdac2, Vdac3, Vdr, Vegfa, Vegfb, Vegfc, Vegfd, Veph1, Vezf1, Vezt, Vgf, Vgll2,
Vgll3, Vgll4, Vhl, Vil1, Vill, Vim, Vip, Vipas39, Vipr1, Vipr2, Virma, Vkorc1, Vkorc1l1, Vldlr, Vma12, Vma21, Vma22, Vmac, Vmn1r1, Vmn1r11, Vmn1r12, Vmn1r15, Vmn1r191, Vmn1r196, Vmn1r217,
Vmn1r218, Vmn1r27, Vmn1r29, Vmn1r31, Vmn1r32, Vmn1r39, Vmn1r4, Vmn1r41, Vmn1r55, Vmn1r66, Vmn1r68, Vmn1r70, Vmn1r77, Vmn1r78, Vmn1r80, Vmn1r88, Vmn2r103, Vmn2r106, Vmn2r108, Vmn2r110, Vmn2r112, Vmn2r116, Vmn2r117, Vmn2r23, Vmn2r56,
Vmn2r73, Vmn2r76, Vmn2r78, Vmn2r80, Vmn2r84, Vmn2r9, Vmn2r91, Vmn2r93, Vmp1, Vnn1, Vnn3, Vopp1, Vpreb1a, Vpreb1b, Vpreb3, Vps11, Vps13a, Vps13b, Vps13c, Vps13d, Vps16, Vps18, Vps25, Vps26a, Vps26b,
Vps26c, Vps28, Vps29, Vps33a, Vps33b, Vps35, Vps35l, Vps36, Vps37a, Vps37b, Vps37c, Vps37d, Vps39, Vps41, Vps45, Vps4a, Vps4b, Vps50, Vps51, Vps52, Vps53, Vps54, Vps72, Vps8, Vps9d1,
Vrk1, Vrk2, Vrk3, Vrtn, Vsig10, Vsig10l, Vsig8, Vsir, Vsnl1, Vstm2a, Vstm2b, Vstm2l, Vstm4, Vstm5, Vsx2, Vta1, Vti1a, Vti1b, Vtn, Vwa1, Vwa2, Vwa3a, Vwa3b, Vwa5a, Vwa5b1,
Vwa5b2, Vwa7, Vwa8, Vwc2, Vwc2l, Vwce, Vwf, Wac, Wapl, Wars1, Wars2, Was, Wasf1, Wasf2, Washc1, Washc2, Washc3, Washc4, Washc5, Wasl, Wbp1, Wbp11, Wbp1l, Wbp2, Wbp2nl,
Wbp4, Wdcp, Wdfy1, Wdfy2, Wdfy3, Wdfy4, Wdhd1, Wdpcp, Wdr1, Wdr11, Wdr12, Wdr13, Wdr17, Wdr18, Wdr19, Wdr24, Wdr25, Wdr26, Wdr3, Wdr31, Wdr33, Wdr35, Wdr36, Wdr37, Wdr38,
Wdr4, Wdr41, Wdr43, Wdr44, Wdr45, Wdr45b, Wdr46, Wdr47, Wdr48, Wdr5, Wdr53, Wdr54, Wdr55, Wdr59, Wdr5b, Wdr6, Wdr62, Wdr7, Wdr70, Wdr72, Wdr73, Wdr74, Wdr75, Wdr76, Wdr77,
Wdr81, Wdr82, Wdr83, Wdr83os, Wdr86, Wdr89, Wdr90, Wdr91, Wdr93, Wdr95, Wdsub1, Wdtc1, Wee1, Wee2, Wfdc10, Wfdc12, Wfdc15b, Wfdc17, Wfdc2, Wfdc21, Wfdc3, Wfikkn1, Wfikkn2, Wfs1, Whamm,
Whr1, Whrn, Wif1, Wipf1, Wipf2, Wipf3, Wipi1, Wipi2, Wiz, Wls, Wnk1, Wnk2, Wnk4, Wnt1, Wnt10a, Wnt10b, Wnt11, Wnt16, Wnt2, Wnt2b, Wnt3, Wnt4, Wnt5a, Wnt5b, Wnt6,
Wnt7a, Wnt7b, Wnt8a, Wnt9a, Wnt9b, Wrap53, Wrap73, Wrn, Wrnip1, Wsb1, Wsb2, Wscd1, Wscd2, Wtap, Wtip, Wwc1, Wwc2, Wwox, Wwp1, Wwp2, Wwtr1, Xab2, Xaf1, Xbp1, Xcr1,
Xdh, Xiap, Xirp1, Xk, Xkr4, Xkr5, Xkr6, Xkr8, Xkr9, Xkrx, Xlr, Xlr4a, Xndc1, Xntrpc, Xpa, Xpc, Xpnpep1, Xpnpep2, Xpnpep3, Xpo1, Xpo4, Xpo5, Xpo6, Xpo7, Xpot,
Xpr1, Xrcc1, Xrcc2, Xrcc3, Xrcc4, Xrcc5, Xrcc6, Xrn1, Xrn2, Xrra1, Xtbd1, Xxylt1, Xylt1, Xylt2, Yae1d1, Yaf2, Yap1, Yars1, Yars2, Ybey, Ybx1, Ybx2, Ybx3, Ydjc, Yeats2,
Yeats4, Yes1, Yif1a, Yif1b, Yipf1, Yipf2, Yipf3, Yipf4, Yipf5, Yipf6, Yjefn3, Yju2, Yju2b, Ykt6, Ylpm1, Yme1l1, Yod1, Ypel1, Ypel2, Ypel3, Ypel4, Ypel5, Yrdc, Ythdc1, Ythdc2,
Ythdf1, Ythdf2, Ythdf3, Ywhab, Ywhae, Ywhag, Ywhah, Ywhaq, Ywhaz, Yy1, Yy2, Zap70, Zar1, Zbbx, Zbed3, Zbed4, Zbed6, Zbp1, Zbtb1, Zbtb10, Zbtb11, Zbtb12, Zbtb14, Zbtb16, Zbtb17,
Zbtb18, Zbtb2, Zbtb20, Zbtb21, Zbtb22, Zbtb24, Zbtb25, Zbtb26, Zbtb3, Zbtb32, Zbtb33, Zbtb34, Zbtb35, Zbtb37, Zbtb38, Zbtb39, Zbtb4, Zbtb40, Zbtb41, Zbtb42, Zbtb43, Zbtb44, Zbtb45, Zbtb46, Zbtb47,
Zbtb48, Zbtb49, Zbtb5, Zbtb6, Zbtb7a, Zbtb7b, Zbtb7c, Zbtb8a, Zbtb8b, Zbtb8os, Zbtb9, Zc2hc1a, Zc2hc1b, Zc2hc1c, Zc3h10, Zc3h11a, Zc3h11d, Zc3h12a, Zc3h12c, Zc3h12d, Zc3h13, Zc3h14, Zc3h15, Zc3h18, Zc3h3,
Zc3h4, Zc3h6, Zc3h7a, Zc3h8, Zc3hav1, Zc3hc1, Zc4h2, Zcchc10, Zcchc13, Zcchc14, Zcchc17, Zcchc18, Zcchc2, Zcchc24, Zcchc4, Zcchc7, Zcchc8, Zcchc9, Zcrb1, Zcwpw1, Zdbf2, Zdhhc1, Zdhhc12, Zdhhc13, Zdhhc14,
Zdhhc15, Zdhhc16, Zdhhc17, Zdhhc18, Zdhhc19, Zdhhc2, Zdhhc20, Zdhhc21, Zdhhc23, Zdhhc24, Zdhhc3, Zdhhc4, Zdhhc5, Zdhhc6, Zdhhc7, Zdhhc8, Zdhhc9, Zeb1, Zeb2, Zer1, Zfand1, Zfand2a, Zfand2b, Zfand3, Zfand4,
Zfand5, Zfand6, Zfas1, Zfat, Zfc3h1, Zfhx2, Zfhx3, Zfhx4, Zfp1, Zfp1003, Zfp1004, Zfp1005, Zfp1006, Zfp1007, Zfp1008, Zfp101, Zfp105, Zfp106, Zfp109, Zfp11, Zfp110, Zfp111, Zfp112, Zfp113, Zfp114,
Zfp119a, Zfp119b, Zfp12, Zfp120, Zfp128, Zfp13, Zfp141, Zfp142, Zfp143, Zfp146, Zfp148, Zfp157, Zfp160, Zfp169, Zfp174, Zfp180, Zfp182, Zfp184, Zfp185, Zfp189, Zfp2, Zfp202, Zfp207, Zfp212, Zfp213,
Zfp217, Zfp219, Zfp229, Zfp235, Zfp236, Zfp239, Zfp24, Zfp248, Zfp251, Zfp26, Zfp260, Zfp263, Zfp266, Zfp267, Zfp268, Zfp27, Zfp273, Zfp275, Zfp276, Zfp277, Zfp28, Zfp280b, Zfp280c, Zfp280d, Zfp281,
Zfp282, Zfp286, Zfp287, Zfp292, Zfp296, Zfp3, Zfp30, Zfp300, Zfp316, Zfp317, Zfp318, Zfp319, Zfp322a, Zfp324, Zfp326, Zfp329, Zfp334, Zfp335, Zfp341, Zfp345, Zfp346, Zfp35, Zfp354a, Zfp354b, Zfp354c,
Zfp358, Zfp36, Zfp362, Zfp365, Zfp366, Zfp367, Zfp369, Zfp36l1, Zfp36l2, Zfp36l3, Zfp37, Zfp382, Zfp383, Zfp384, Zfp385a, Zfp385b, Zfp385c, Zfp386, Zfp39, Zfp395, Zfp397, Zfp398, Zfp40, Zfp407, Zfp408,
Zfp41, Zfp410, Zfp414, Zfp418, Zfp420, Zfp422, Zfp423, Zfp426, Zfp428, Zfp429, Zfp438, Zfp442, Zfp444, Zfp446, Zfp449, Zfp451, Zfp454, Zfp455, Zfp456, Zfp457, Zfp458, Zfp459, Zfp46, Zfp462, Zfp467,
Zfp472, Zfp473, Zfp488, Zfp493, Zfp503, Zfp507, Zfp51, Zfp511, Zfp512, Zfp512b, Zfp513, Zfp516, Zfp518a, Zfp518b, Zfp521, Zfp523, Zfp524, Zfp526, Zfp532, Zfp536, Zfp54, Zfp541, Zfp551, Zfp553, Zfp558,
Zfp560, Zfp563, Zfp566, Zfp568, Zfp57, Zfp574, Zfp575, Zfp579, Zfp58, Zfp580, Zfp583, Zfp592, Zfp593, Zfp595, Zfp597, Zfp598, Zfp599, Zfp60, Zfp600, Zfp605, Zfp606, Zfp607b, Zfp608, Zfp609, Zfp61,
Zfp612, Zfp617, Zfp618, Zfp619, Zfp62, Zfp622, Zfp623, Zfp628, Zfp629, Zfp637, Zfp638, Zfp639, Zfp64, Zfp641, Zfp644, Zfp646, Zfp65, Zfp652, Zfp653, Zfp655, Zfp658, Zfp661, Zfp663, Zfp664, Zfp667,
Zfp668, Zfp672, Zfp677, Zfp68, Zfp687, Zfp688, Zfp689, Zfp69, Zfp691, Zfp692, Zfp696, Zfp697, Zfp7, Zfp703, Zfp704, Zfp706, Zfp707, Zfp708, Zfp709, Zfp710, Zfp711, Zfp712, Zfp715, Zfp719, Zfp729a,
Zfp729b, Zfp738, Zfp74, Zfp740, Zfp746, Zfp747, Zfp747l1, Zfp748, Zfp750, Zfp758, Zfp759, Zfp760, Zfp763, Zfp764, Zfp764l1, Zfp768, Zfp770, Zfp771, Zfp772, Zfp773, Zfp777, Zfp784, Zfp786, Zfp787, Zfp788,
Zfp790, Zfp791, Zfp799, Zfp800, Zfp804a, Zfp804b, Zfp808, Zfp809, Zfp81, Zfp810, Zfp811, Zfp819, Zfp82, Zfp820, Zfp821, Zfp825, Zfp827, Zfp830, Zfp839, Zfp84, Zfp846, Zfp85, Zfp850, Zfp853, Zfp865,
Zfp866, Zfp867, Zfp868, Zfp87, Zfp871, Zfp872, Zfp874a, Zfp874b, Zfp879, Zfp882, Zfp9, Zfp90, Zfp91, Zfp92, Zfp93, Zfp932, Zfp933, Zfp935, Zfp936, Zfp937, Zfp938, Zfp94, Zfp940, Zfp941, Zfp942,
Zfp943, Zfp944, Zfp945, Zfp946, Zfp947, Zfp948, Zfp949, Zfp950, Zfp951, Zfp952, Zfp953, Zfp954, Zfp956, Zfp957, Zfp958, Zfp959, Zfp960, Zfp961, Zfp963, Zfp970, Zfp971, Zfp972, Zfp974, Zfp975, Zfp976,
Zfp977, Zfp981, Zfp982, Zfp984, Zfp985, Zfp988, Zfp989, Zfp990, Zfp994, Zfp995, Zfp998, Zfpl1, Zfpm1, Zfpm2, Zfr, Zfr2, Zfx, Zfyve1, Zfyve16, Zfyve19, Zfyve21, Zfyve26, Zfyve27, Zfyve28, Zfyve9,
Zg16, Zglp1, Zgpat, Zgrf1, Zhx1, Zhx2, Zhx3, Zic1, Zic3, Zic4, Zic5, Zik1, Zim1, Zkscan1, Zkscan14, Zkscan16, Zkscan17, Zkscan2, Zkscan3, Zkscan4, Zkscan5, Zkscan6, Zkscan7, Zkscan8, Zmat1,
Zmat2, Zmat3, Zmat4, Zmat5, Zmiz1, Zmiz2, Zmpste24, Zmym1, Zmym2, Zmym3, Zmym4, Zmym5, Zmym6, Zmynd10, Zmynd11, Zmynd12, Zmynd15, Zmynd19, Zmynd8, Znfx1, Zng1, Znhit1, Znhit2, Znhit3, Znhit6,
Znrd2, Znrf1, Znrf2, Znrf3, Zp1, Zp3, Zpbp, Zpbp2, Zpld2, Zpr1, Zranb1, Zranb2, Zranb3, Zrsr2, Zrsr2-ps1, Zscan10, Zscan12, Zscan18, Zscan2, Zscan20, Zscan21, Zscan22, Zscan26, Zscan29, Zscan30,
Zswim1, Zswim2, Zswim3, Zswim4, Zswim5, Zswim6, Zswim7, Zswim8, Zswim9, Zup1, Zw10, Zwilch, Zwint, Zxdc, Zyg11a, Zyg11b, Zyx, Zzef1, Zzz3
